# multicellular organismal reproductive process

Organism: Mus musculus
Source: miEAA, miRPathDB GO Biological process mature

microRNAs (5):
mmu-miR-133b-3p, mmu-miR-135a-5p, mmu-miR-135b-5p, mmu-miR-2861, mmu-miR-3074-1-3p
